Organism: Drosophila melanogaster
Source: FlyEnrichr library GO Biological Process 2018
Set type: genes annotated to a Gene Ontology biological process

Genes (9):
CG10339, Fife, Gli, Nlg1, Nlg2, Nlg3, Nlg4, Nrx-1, Nrx-IV

Set: presynapse assembly (GO:0099054)
